ZNF2 (zinc finger protein 2)
Homo sapiens, ChEA3 tissue library, ovary

Content: genes co-expressed with the factor in samples of this tissue

Co-expressed genes (300):
APOBEC2, RP11-358L22.2, CAPN3, IL17RB, ZNF583, KRT18P15, PRLHR, HMGB1P1, COX20, TEX13A, CFL1P5, RP11-66N5.2, EIF4A2P1, GEMIN2, PRPF38AP2, RP11-360K13.2, RP11-728L1.1, MARK2P13, RP11-286B5.1, RP3-476K8.4, CTD-3107M8.1, FNTAP1, RP11-618I10.2, GRHL3, ETFB,
CRYZP2, MS4A6E, FARP2, ERICH5, RP11-621H8.2, PLEKHG6, FRG2LP, ARL6IP1P2, TAAR3P, RP11-790I12.6, HLFP1, RP11-618I10.4, RPL32P35, AC019178.2, SIGLEC30P, RP11-618N24.1, MAPK6P2, RP11-38O14.5, MTND5P2, NFYAP1, CCL17, OR2T11, RP11-629O19.1, CIROZ, IFIT6P,
UGT1A12P, RP11-151H2.3, RP11-346C16.1, TMIGD2, RP11-571M6.15, SETP6, TCEA1P4, AC012066.1, TUBB8P6, RP3-407E4.4, IL3, U47924.6, RP11-697H10.1, AC016561.1, CTD-2228K2.1, IQCF2, AC013429.5, PKD1L2, RPL5P5, FGGY, RP11-795F19.5, NRBF2P4, BIVM-ERCC5, SAXO6, MRRFP1,
AC016582.2, RP11-254B13.4, LIAS, RP11-545G3.2, METTL15P1, CPHL1P, RP11-476C8.2, HMGB3P4, SLC47A1P1, RP11-35N6.6, RP11-1134I14.2, SMYD1, HNRNPUP1, RP11-589F4.2, FRG1JP, EEF1DP7, RP11-680L20.1, ZNF596, CTC-359D24.3, RP11-583F2.1, RBM22P13, CH17-53B9.2, HMGN1P14, CTA-246H3.8, RPL7P35,
CTC-451P13.1, G6PC2, OSTCP5, RP11-472I20.6, RP11-337A23.5, ACTN4P1, AC018463.4, AC002075.3, FCN3, OR7E163P, SLC35D4, FAM227B, RPL17P17, SAR1AP1, AC009967.3, KRT18P9, HNRNPA1P17, RP3-509I19.1, TBCAP1, ESRRAP1, ACOD1, UBXN8, RP11-214K3.5, TEX29, DNAAF4,
RP11-429A20.2, ST13P2, FAM90A11, NEK2P4, MED28P7, AC005102.1, IQSEC2, TRIM31, HSCB, SLC17A8, FAM47E-STBD1, PRR18, MTND4P14, MRPL57P8, AC006033.22, MTATP8P1, TRMT10B, RP11-324H7.1, NHP2P1, RP11-1221G12.2, GJB7, PHB1P7, PHB1P2, ENPP7P8, CLVS1,
EIF5AP4, RP11-488C13.1, ATP6V0A1, KRTAP5-1, RP11-404G16.2, CECR2, HEPACAM2, RP11-536P16.5, AC092641.2, HNRNPKP5, ADAM3A, RP11-47F1.1, RP11-792A8.1, LRRFIP1P1, RP11-10A2.1, APOC4, MINAR2, RP5-1000K24.2, MTCO3P21, KRTAP5-11, TUBG2, BOLL, OR6J1, SKP1P1, ZNF324B,
ZNF230, RP11-325E5.4, RP11-123K3.4, GPR37, PLD5, RPS4XP8, GLT1D1, AC005477.1, AL358113.1, IVL, MTND4P16, NENFP1, RP11-345P4.6, NME2P1, PLA2G4B, OSTCP6, ZNF80, MTFR2, UBE2D3P1, LUZP2, FYTTD1P1, GTF2IP8, AGGF1P1, TMEM161B, BOLA2P2,
LDHAL6A, KLHL7, SLC41A2, LRRC46, CABYR, C3orf22, GPR52, AC004953.1, FOXI2, RPSAP21, VWC2, KRT18P36, CTD-2104P17.1, LRRC63, SPIN2B, TPT1P5, PEX5, HRC, CALM2P3, DUSP7, RPL7AP34, LDHAP5, RPS7P7, TBC1D13, VSIG1,
SEC16B, NEUROD6, CLDN14, DYDC2, CDRT15P5, TMEM220, AC068522.4, RP11-401E9.3, ILDR2, RP3-406A7.5, TNPO1P1, SLCO1B7, IAPP, SUPT7L, HTR7P1, CEP19, MTND4P26, RP11-339B9.1, MYL6BP1, RNF223, WI2-89927D4.1, MAPK6P4, SRARP, THEM4, RP11-114M5.1,
CNPY3, C1GALT1, SNRNP27, GSC, RP11-10O17.1, HLA-DRB7, TMEM234, DPY19L1P1, OR51V1, PRPF18, DMGDH, RP11-82O19.2, ENOX1, THSD7A, OR5P2, GOLGA6L5P, TUBE1, AMDHD1, HSPA8P8, AC062016.3, RP11-74K11.1, FLJ42102, SLC26A8, TRPM4, RP11-810P12.1,
PRIM1, MT1B, DCAF8L1, GAPDHP32, CLHC1, AC073551.1, MIXL1, BTD, ELOA, CH17-39B16.5, HMGB1P10, KIN, COX6B1P3, CARD14, GS1-21A4.2, ADAMTS7P4, RAB40AL, DRD1, ATP8A2P3, DRC1, ODAPH, SDE2, RP11-219A15.1, AKAP7, RP11-318A15.7
